Organism: Homo sapiens
Source: DSigDB
Evidence: ChEMBL activity

Targets (1):
- NR1I3 (nuclear receptor subfamily 1 group I member 3)

Compound: TRIPHENYL PHOSPHATE
